Organism: Homo sapiens
Source: Enrichr library ARCHS4 TFs Coexp
Set type: genes whose expression correlates most with the named gene across public RNA-seq samples
Resource: http://amp.pharm.mssm.edu/archs4

Genes (299):
AASS, ABHD12B, ACVR2B, ADAMTS19, AFG2B, AK4, AKIRIN1, AL023875.1, AL136097.1, AMD1, ANKRD18CP, ANOS1, APELA, ARID3B, ATP5MK, ATXN7L3B, AZIN1, BCAT1, BEND3, BEX3, BEX5, BNC2, BRIX1, BTF3L4, C13orf42,
C4orf46, CALM1P2, CCNB1, CCNE1, CCT2, CD24, CDC25A, CDC27, CDC6, CDCA2, CDK7, CEBPZ, CECR2, CENPK, CEP78, CHEK1, CHST4, CKS1B, CKS2, CNGA3, CNIH4, CNMD, COQ5, CRIPT, CRIPTO,
CRIPTO3, CTBP2, CTC-428G20.1, CTC-487M23.8, CUL3, CXADR, CYCSP35, CYP2S1, DAB1, DCAF13, DCP2, DDX18, DDX21, DDX28, DENR, DEPDC1B, DHX33, DLGAP5, DNMT3B, DPPA3, DPPA4, EBF3, EEF1E1, EFCAB6, EIF1AX,
ELF2, EN1, ENY2, EPHA1, EPHX3, ERVMER34-1, ESF1, FAM133B, FAM241B, FLVCR1, FMR1, FZD7, G3BP1, GLCE, GMNN, GPATCH4, GPR176, GTF2F2, GTPBP4, GULP1, GYG2, H2AZ1, H3-3A, HAUS1, HDAC2,
HEATR1, HELLS, HHLA1, HLA-DPB2, HMGB3, HMMR, HSPD1, HSPD1P5, HSPE1, IDH1, IGF2BP1, IGF2BP3, IGLON5, ILF2, ITCH, JADE1, JARID2, KCNJ6, KIF20B, KLHDC7A, KLHL7, KNOP1, L1TD1, LARP7, LDHB,
LIN28A, LRCH2, LRRN1, LSM3, LSM5, MAD2L1, MALSU1, METAP2, MGST1, MIS18A, MSH2, MTA3, MTMR9, MYNN, NAE1, NANOG, NASP, NCALD, NCBP1, NDUFAF4, NIFK, NKAIN1, NLGN4X, NOP10, NOP58,
NPM1, NR6A1, NUCKS1, NUDT17, NYAP2, OBI1, OIP5, OR7E12P, ORC1, PAICS, PAK1IP1, PAWR, PDCD5, PDCD5P2, PDZRN4, PFDN4, PHC1, PIMREG, PMAIP1, POLR2I, POLR3G, POU2F1, PPAT, PPM1E, PRDM14,
PRPF40A, PSAT1, PSIP1, PSMA2, PSMA4, PSMD14, PTMA, PTTG1, PUM3, QSER1, RAD50, RAN, RASL11B, RBM25, RBMXL2, RBPMS2, RFC3, RHEBP1, RHNO1, RIF1, ROR1, RP11-240B13.2, RP11-486M3.3, RP13-88F20.1, RP4-613B23.5,
RP6-159A1.2, RPL23AP77, RPL23AP87, RPL39L, RPL6P2, RPL6P21, RPS3AP43, RRAS2, RRP15, RSRC2, RTRAF, RYBP, SALL2, SALL4, SEM1, SEMA6A, SEPHS1, SET, SFPQ, SFRP2, SINHCAF, SIRAL1, SKIL, SLC16A1, SLC39A10,
SLC4A7, SLC7A3, SLIRP, SMARCC1, SMC3, SMIM18, SNRPB2, SNRPD1, SNRPE, SNRPF, SNRPG, SNRPN, SOWAHA, SPDL1, SRSF10, SS18L2, SSB, SSBP1, SSX3, SUFU, SUMO1, SUMO2, TAF11, TAF4B, TCEAL5,
TCEAL8, TCF7L1, TDG, TENT5B, TERF1, TET1, TGIF1, TGS1, TIMM8B, TMA7, TMEFF1, TMEM97, TPRKB, TPTE2P1, TRA2B, TRIM67, TRIM71, TRIML2, TRMT10C, TSLIG3A, TTK, TVP23C-CDRT4, UBE2G1, UCMA, UGP2,
USP44, VASH2, VRK1, VRTN, WDFY1, WDR82, XRCC5, XYLT1, YAE1, YBX1P6, YWHAEP1, Z83313.1, ZCCHC17, ZFP42, ZIC2, ZIC5, ZNF121, ZNF195, ZNF462, ZNF589, ZNF649, ZNF732, ZNF738, ZSCAN10

Gene list: ZNF281 human tf ARCHS4 coexpression
